Organism: Homo sapiens
Source: Alliance of Genome Resources disease annotations
Evidence codes: IAGP association of genotype and phenotype; IEA electronic annotation

Associated genes (1):
- TBC1D24 (TBC1 domain family member 24): implicated, IAGP | implicated via orthology, IEA based on Tbc1d24 (Mmu)

Disease: developmental and epileptic encephalopathy 16
A developmental and epileptic encephalopathy characterized by seizure onset in the first weeks or months of life, delayed or regression of psychomotor development, and hypotonia that has material basis in homozygous or compound heterozygous mutation in the TBC1D24 gene on chromosome 16p13.
Identifier: DOID:0080449
Synonyms: DEE16; early infantile epileptic encephalopathy 16; EIEE16
Parent terms: is a early infantile epileptic encephalopathy; is a autosomal recessive disease; is a developmental and epileptic encephalopathy
